Lewy body dementia
Caenorhabditis elegans, Alliance of Genome Resources disease annotations

A dementia that is characterized by the development of abnormal proteinaceous (alpha-synuclein) cytoplasmic inclusions, called Lewy bodies, throughout the brain that results in progressive decline in mental abilities that has material basis in accumulation of alpha-synuclein, SCNA, (protein). The causal mutation might be in SCNA or SCNB or some other gene(s) but the end result is always accumulation of SCNA in Lewy bodies.

Identifier: DOID:12217
Synonyms: cortical Lewy body disease; dementia with Lewy bodies; diffuse Lewy body disease; DLB; Lewy body disease; Lewy body type senile dementia
Parent terms: is a Parkinsonism; is a dementia
Evidence codes: IEA electronic annotation

Associated genes (24):
- acr-10 (AcetylCholine Receptor): marker via orthology, IEA based on CHRNA7 (Hsa)
- acr-11 (AcetylCholine Receptor): marker via orthology, IEA based on CHRNA7 (Hsa)
- acr-14 (AcetylCholine Receptor): marker via orthology, IEA based on CHRNA7 (Hsa)
- acr-15 (Acetylcholine receptor subunit alpha-type acr-15): marker via orthology, IEA based on CHRNA7 (Hsa)
- acr-16 (Acetylcholine receptor subunit alpha-type acr-16): marker via orthology, IEA based on CHRNA7 (Hsa)
- acr-19 (AcetylCholine Receptor): marker via orthology, IEA based on CHRNA7 (Hsa)
- acr-25 (AcetylCholine Receptor): marker via orthology, IEA based on CHRNA7 (Hsa)
- acr-7 (Acetylcholine receptor subunit alpha-type acr-7): marker via orthology, IEA based on CHRNA7 (Hsa)
- acr-8 (AcetylCholine Receptor): marker via orthology, IEA based on CHRNA4 (Hsa)
- acr-9 (AcetylCholine Receptor): marker via orthology, IEA based on CHRNA7 (Hsa)
- daf-2 (Insulin-like receptor subunit beta;Protein kinase domain-containing protein;receptor protein-tyrosine kinase): marker via orthology, IEA based on IGF1R (Hsa)
- eat-2 (Neuronal acetylcholine receptor subunit eat-2): marker via orthology, IEA based on CHRNA7 (Hsa)
- gba-1 (Putative glucosylceramidase 1): implicated via orthology, IEA based on GBA1 (Hsa), Gba1b (Dme)
- gba-2 (Putative glucosylceramidase 2): implicated via orthology, IEA based on GBA1 (Hsa), Gba1b (Dme)
- gba-3 (Putative glucosylceramidase 3): implicated via orthology, IEA based on GBA1 (Hsa), Gba1b (Dme)
- gba-4 (Putative glucosylceramidase 4): implicated via orthology, IEA based on GBA1 (Hsa), Gba1b (Dme)
- lin-1 (ETS domain-containing protein): marker via orthology, IEA based on ELK1 (Hsa)
- nex-2 (Annexin): marker via orthology, IEA based on ANXA5 (Hsa)
- pcn-1 (Proliferating cell nuclear antigen): marker via orthology, IEA based on PCNA (Hsa)
- pdr-1 (E3 ubiquitin-protein ligase parkin;RBR-type E3 ubiquitin transferase;Ubiquitin-like domain-containing protein): marker via orthology, IEA based on PRKN (Hsa)
- tdp-1 (Tar DNA-binding protein homolog 1): marker via orthology, IEA based on TARDBP (Hsa)
- unc-38 (Acetylcholine receptor subunit alpha-type unc-38): marker via orthology, IEA based on CHRNA4 (Hsa)
- unc-59 (Septin): marker via orthology, IEA based on SEPTIN4 (Hsa)
- unc-63 (Acetylcholine receptor subunit alpha-type unc-63): marker via orthology, IEA based on CHRNA4 (Hsa)
